Organism: Homo sapiens
Source: GenCC gene-disease validity submissions

Genes (1):
- CDC45 (cell division cycle 45): definitive (autosomal recessive, ClinGen) PMID:11416137 PMID:21358631; strong (autosomal recessive, Labcorp Genetics (formerly Invitae)) PMID:121376 PMID:149250; definitive (autosomal recessive, G2P) PMID:27374770

Disease: Meier-Gorlin syndrome 7
Identifier: MONDO:0014894
